Organism: Homo sapiens
Source: Enrichr library lncHUB lncRNA Co-Expression
Set type: genes whose expression correlates most with the named gene across public RNA-seq samples
Resource: https://amp.pharm.mssm.edu/lnchub/

Genes (100):
AFTPH, ARHGEF38, ARSD, B3GALT9, BSPRY, BTC, C11orf52, C1orf116, C1orf210, C2orf15, C4orf36, CCDC121, CCDC125, CCDC186, CDC14A, CDC50B, CDS1, CREB3L4, CTBS, DBT, DOP1B, EMB, EXOC6, FAM120AOS, FOXA1,
GOLGA8H, GOLGA8J, GOLGA8K, GOLGA8N, GOLGA8O, GOLGA8Q, GOLGA8R, GOLGA8T, GOLPH3, GPBP1L1, GPD1L, GRHL2, H2BC21, HACD4, HLCS, HOMEZ, IFT57, IFT70B, ILDR1, KCTD18, KIAA0319L, LARP4B, LEKR1, LIMD1, LRBA,
MAGI3, MARVELD2, MIPOL1, MPP7, MYO5C, NAALADL2, NHLRC2, NSUN7, OCLN, OMA1, PCMTD1, PHKB, PHOSPHO2, PIGM, PIGV, PLA2G12A, PPCS, PRDM2, PRKCD, PSD4, RAB3D, RASEF, RBM47, SERP1, SFXN2,
SMIM14, SPG11, STAM2, SVIP, SYNE4, TC2N, THAP6, THUMPD1, TMC4, TMCO4, TMEM125, TMEM254, TMEM87A, TRMT10A, TSGA10, TSTD1, TTC12, WDR31, WDR5B, ZBTB42, ZMYND12, ZNF33A, ZNF350, ZNF429, ZNF613

Gene list: MPP7-DT
